Organism: Homo sapiens
Source: Harmonizome dataset CCLE Cell Line Gene Expression Profiles
Set type: cell line
Association: gene-cell line associations by differential expression of gene across cell lines
Measurement: gene expression by microarray

High expression (541):
TXLNGY, SLA, KLRB1, C3AR1, RHEX, TEX30, RNPC3, TPP2, ZRANB2, ACCS, CD96, N4BP2L1, CPO, AMY2B, ZNF439, RBM26, CD84, CLC, HPGDS, SIGLEC17P, BIVM, ARGLU1, RSRP1, ZMYM6, INTS6,
LTC4S, CDC14A, ZBTB16, STAB1, KCNK17, CD33, AP4B1, ZMYM5, ARHGAP9, CAT, VPS36, HESX1, SMG7-AS1, LEPROTL1, POLR1D, USP24, EPCIP, CDADC1, SRSF11, NKX2-3, GAPT, GCSAML, INO80D, N4BP2L2, SNHG6,
ZFAT, LRTM3, SELENOF, CPAP, HSH2D, MYCBP2, SAP18, CEBPA, HCST, KCNJ10, C16orf54, SARAF, CST7, MRPL57, SUGT1P3, PRPF38A, RASGRP2, GGTA1P, ARMH1, LOC100505811, MIR17HG, ZNF700, PARP8, ITPRID1, TET2,
CEBPE, LPAR4, COL24A1, APOBR, NAP1L2, CELF6, MTRF1, PADI4, PPP1R8, IFNA10, REST, LOC100506470, CD69, PIGB, RNF6, PSPC1, SLC15A2, SMIM24, SF3B1, CFAP70, ETV6, STXBP3, FAM13B, ITGAX, FMO1,
POGLUT2, ABCB10, ADCY4, RPS6KA5, CHD1L, GYS2, PTGDR2, CEACAM8, MED4, PIKFYVE, ZNF852, CCNA1, CALHM6, CLEC12A, TSC22D1-AS1, MPHOSPH8, PDS5B, PROX2, ELF1, CRMA, RNASE3, MPO, RNASE2, CXorf65, KDM5D,
TPT1, NEUROG3, LPCAT2, TRIM13, RRN3P2, SLC22A15, ATP8B4, TNFRSF4, RPL31, TYROBP, SH3BGRL, ANGPT1, ABRACL, RPL22, TMIGD2, OR2L13, INTS6-AS1, ZNHIT6, SUPT20H, LPAL2, P2RY14, C1QTNF4, LOC283588, AIF1, TRDC,
CCDC7, LOC100130992, CSF3R, MTMR6, LOC729164, SZT2, LPAR5, ADGRG3, GOLGA8A, BTF3P11, CTBS, TNFSF13B, TUBGCP3, AOAH, VENTXP1, PIBF1, ATP8B3, RETN, CCL23, DPEP2, LOC100506882, UTS2, SPMIP10, ITM2A, LOC100506844,
LIN7A, TGDS, C1orf162, NRROS, DOCK2, RPL30, TM7SF3, EXOSC8, ESD, USPL1, CFAP119, RIN3, CRYBB1, LGALS12, PDE6G, SRGAP3-AS2, CRYGD, GTF2B, JARID2, ANGPTL6, MIS18BP1, TAAR9, ADGRE2, NREP, TMEM71,
CPXM1, GIT2, HDC, VSTM1, PCP2, COMMD6, ADAM2, CLEC12B, ADGRG5, ELP3, FHL3, FNDC9, ACTL9, USP33, LOC100505501, GPX7, SMIM21, NCKAP1L, TSPAN32, MICU2, ZEB2, SIRPG, CD300C, NTNG2, NLRC3,
ARHGEF6, LYL1, LINC01148, ARL11, RNASEH2B, KCNQ5, ZBTB40, DIS3, LOC283856, CD7, BIN2, IGSF10, FCER1A, CZIB, AGL, H3-4, XYLT1, ARHGAP15, DNAJC8, HRH4, ZNF184, PTPN7, TRBV7-3, PNISR, TAL1,
SLC24A4, PSMA5, CDH20, CDK6, SCGB3A1, ZNF683, ZNF547, KCNAB2, NHLRC3, AK9, RASSF1, MYLK4, CD34, CUL4A, SPN, PLCB2, PABPC3, RFXAP, FAM124B, CXCR3, S100PBP, ECHDC2, ZMYND15, ARHGAP25, SIGLEC5,
NSMAF, PROK2, MIER1, PROSER1, B4GALT6, KBTBD12, VAMP8, HMGB1, GFI1, SRSF5, EEF1A1, DLGAP3, SACM1L, ZNF626, DKFZp451B082, LOC100506258, TP53RK, KLRG1, OBI1, CTSW, USP20, DMRTC2, PRG2, NLRC4, CLK4,
ZBTB48, ZNF546, C11orf21, ADORA3, GPATCH2L, TCF15, PCM1, SLC16A11, TRAPPC11, PARVG, SYCP3, TIE1, SPINK2, VPS13B, LOC100507634, GTF3C5, CALR, ZNF418, RGS18, WDR87, CCDC18, SLC25A30, METTL3, CSN1S1, PTPN6,
MYSM1, SERPINB10, CCDC62, LGALS9, SYF2, ACOT6, ICAM3, HOXA7, TPT1-AS1, IL18RAP, OR5L2, ELANE, DENND1B, ZFP36L2, ATG16L2, AGO4, STAM, CMTM2, NAA16, SEC31B, CHST12, COG3, MIR646HG, PRAM1, MLC1,
CD244, HENMT1, SLC75A1, ZNF831, MTIF3, PLB1, TENT2, GMFG, SLC35E2A, RASA3, CD300LF, LCP2, STAR, AGO3, C20orf203, RPS6KA1, RILPL2, DCLRE1C, KBTBD11, INKA1, TMEM106A, NCF4, PAN3, NBAS, UBE2W,
TRAV10, PRTN3, DYNLT5, CARD9, PAN3-AS1, TFEC, HORMAD2, LDHAL6A, C1orf52, WASF3, LACC1, SLC9C2, RWDD3, CDAN1, LAX1, TCEANC2, TRAT1, TOP2B, FAM13A-AS1, FAM30A, RPS14, C5orf63, GNA15, SKAP1, SIKE1,
ZNF876P, DFFB, LRRC70, SLAMF8, EBLN2, ITGA2B, USP15, CA2, SCMH1, SUGT1, TGM5, USP12, PPIH, BAHCC1, SWSAP1, AP5B1, TALDO1, P2RY1, LST1, IRAK3, UPP2, GP1BA, TUT4, FBXL3, ARID1B,
MFSD1, SIGLEC6, GZMA, TRMT13, CXCR2, ELMO1, NFE2, MYO1F, NME9, STAP1, SVOPL, NAT8B, TTC16, TESMIN, SETDB2, LOC100505710, ATG4C, ODF1, CBFA2T3, CARD8, MRPS31, KRTAP3-2, FERD3L, PNRC2, BAG4,
FTCDNL1, ZNF662, IL2RA, STRIP1, CD5L, CLEC4D, N4BP2L2-IT2, SLC17A9, WT1-AS, FRY, HSF5, MAN2B1, ANKRD35, CD3D, LOC283038, CORO7, ZXDC, ITM2C, NUFIP1, AZU1, CD93, THRAP3, GAB3, PIK3R1, PTDSS1,
INTS6L, PLPP1, TRPC2, VPS11, LOC100286925, OSCAR, M1AP, AMPD3, MBTD1, ZBTB34, LOC729296, UBE2E1, SUSD1, MAP3K8, DOK2, CELF2, NKTR, RNASE2CP, AASDH, NSD3, ABHD13, LRMDA, WBP4, ZNF44, HYAL3,
SIGLEC10, RAB37, RAB27B, NACA4P, OAZ1, CNOT8, ZZZ3, CCDC17, SLA2, ATP2C1, CSF2RB, MTM1, SLC22A16, LRRC55, AHSA2P, CLEC5A, SHISAL2A, NUCB2, CTSG, KIAA1328, SNHG5, FBXL19, RNF10, PRF1, STAC3,
KPTN, FUT4, LOC400654, RNFT1, ZNF835, ZNF528, L3MBTL3, LOC100506351, ACRBP, PPIP5K2, ABTB3, USP48, LOC100131564, HHEX, LOC100507054, MMEL1

Low expression (267):
HACL2, PCGF2, FLJ13224, BUD31, COPS6, FLOT1, FNDC7, POP7, SMURF1, UBQLN1, PTGES2, ALKBH5, IGF2R, CBLL2, FANCC, TMEM63B, PDIA4, PXT1, SCAMP4, IARS1, TAF6, PBK, CALU, LOC100507630, TMEM132A,
SHPK, GNA11, CLDN12, PI4K2A, HABP4, AMDHD2, ABCF2, NECAB3, AKTIP, IGHE, ENO2, BRI3, SNX25, SUCLG2, KLC2, PDZD11, C20orf204, MKRN1, INPP5J, RAB3A, CBX8, ZSCAN21, CRK, IGLV3-1, REEP2,
SLC4A2, FBXO21, FAM120AOS, CLCN3, PTS, PELI3, MED31, KLF2, RGS7, DUSP16, DMWD, CD3E, PTPRF, SNTB2, TUBA3C, ABI2, AANAT, ZFHX3, MEIOB, ARHGAP21, CTTN, SLC16A8, MAPK7, AP4M1, SIPA1L1,
BMPR2, MINDY2, SCAF1, REEP5, ARF5, TLCD3A, STXBP1, HNF1A, LRFN3, PHLDB1, MKLN1, CISD3, ARHGAP5-AS1, UBE3C, PSMB6, BPIFA3, TMEM117, DAB2IP, CRLF1, GFPT1, UBE2H, GTF2IRD1, IER3, CARS1, DMPK,
SMTN, PPIL6, TLCD1, EMC6, SPATS2L, ADCY9, ATG9A, CTXN1, ARHGAP5, IFNA16, GNB3, PTPRJ, CCL22, PTPRU, NAMPT, RBFOX2, ZDHHC11, SLC37A3, KIF1C, MYOD1, FAM50A, OTUD7B, MB21D2, UPK3B, AARS1,
UPK1A, CTDSPL, TMEM120B, SRPK2, TMEM8B, TBC1D9, MYBL1, APBB2, LIN7B, TRIP10, LGMN, ZFAND5, SEMA4C, SHISAL1, DENND10P1, S100A1, ARHGAP39, MYO1C, SERPINA10, MKRN7P, IP6K3, PFKM, IL1RAPL1, LOC286059, TSPAN18,
RASL12, TMUB1, PDCD1, TJP1, SPTLC1, FADS3, SGSH, LIAT1, SLC52A1, SH3BP5, GCC1, MTA3, CYP4F2, ISCA1, JUN, SLC41A1, MPZL1, DAG1, TUBG1, NR1I3, INSR, PSMD5, COPG2, PEMT, PNPLA8,
FASTK, SYAP1, CTNNAL1, RAI14, WFS1, PRDM7, RAB30, FXR2, NLRP6, RAB22A, NOL3, CDKN1A, GLIS2, GNB2, NEDD4L, PANX1, POP5, B9D1, MBLAC1, HTR7, TUBG2, SLC71A2, DIRAS1, IFT22, TNFRSF8,
ADRM1, SPATA17, NUDT9P1, STAG2, PDCD2L, TMEM134, ARMCX3, NGRN, INPP5K, TNPO3, MTCH1, TIMM22, CREB3, SHB, TOP6BL, SHTN1, TMEM187, TSR1, CHST6, KLHDC10, TMEM141, CD276, NTM, IL13RA1, VAPB,
SH3GL1, ZNF579, SLC32A1, MBTPS2, SSBP1, GPR31, ASAP3, CLTCL1, MGAT5B, TBL1X, CD320, DIPK1C, EMP2, ATG101, ANXA2P2, MTMR11, CRYGC, UGDH, PAQR4, TLE1, CYB5D2, ARPC1A, HDAC11, GDI1, PRIMA1,
PNLIPRP1, PPME1, B4GALT2, DUS4L, MYO6, ZNHIT1, CALB2, AOPEP, MAP2K1, CDKN2C, TMEM208, KIF3B, SLC25A39, SEZ6L2, LRRC8A, DNM1P46, CACNB3

Set: KO52
cell line derived from haematopoietic_and_lymphoid_tissue (Cancer Cell Line Encyclopedia)
